Organism: Mus musculus
Source: MSigDB 2026.2.Mm, GO molecular function

Members (5):
Prkaca, Prkacb, Prkg1, Prkg2, Prkx

Gene list: GOMF_CYCLIC_NUCLEOTIDE_DEPENDENT_PROTEIN_KINASE_ACTIVITY
cyclic nucleotide-dependent protein kinase activity
Exact source: GO:0004690
